Organism: Homo sapiens
Source: Human Phenotype Ontology gene annotations

Genes with this phenotype in their diseases (8):
- BMS1 (BMS1 ribosome biogenesis factor): Aplasia cutis congenita (ORPHA:1114, very frequent); aplasia cutis congenita (OMIM:107600)
- DLL4 (delta like canonical Notch ligand 4): Aplasia cutis congenita (ORPHA:1114, very frequent)
- MCTP2 (multiple C2 and transmembrane domain containing 2): Distal deletion 15q syndrome (ORPHA:1596, occasional)
- PTBP1 (polypyrimidine tract binding protein 1): STAD syndrome (OMIM:621495, 1/1)
- UBA2 (ubiquitin like modifier activating enzyme 2): Aplasia cutis congenita (ORPHA:1114, very frequent)
- ITGB4 (integrin subunit beta 4): Aplasia cutis congenita (ORPHA:1114, very frequent)
- PLEC (plectin): Aplasia cutis congenita (ORPHA:1114, very frequent)
- CDH1 (cadherin 1): blepharocheilodontic syndrome 1 (OMIM:119580, 2/8)

Phenotype: Aplasia cutis congenita over the scalp vertex
A developmental defect resulting in the congenital absence of skin on the scalp vertex, often just lateral to the midline.
Identifier: HP:0004471
Synonyms: Absent cutis congenita of vertex; Aplasia cutis congenita of vertex
Parent terms: is a Aplasia cutis congenita of scalp
